Set: 2-Acetamidofluorene CTD 00007023
Species: Homo sapiens
Database: Enrichr library DSigDB
Set type: genes related to a drug: targets, kinase assay hits, perturbation signatures and literature links
Resource: http://tanlab.ucdenver.edu/DSigDB/DSigDBv1.0/

Genes (24):
RAC1, AKT1, ABCB1, CYP1A1, AR, NAT2, NFKB1, ESR1, ID1, TP53, IKBKB, ABCC2, NFE2L2, NR1I2, ABCC3, RELA, GCLC, NAT1, AHR, NR3C1, CYP1A2, ABCC10, UGT1A9, RRM2B
